Organism: Homo sapiens
Source: Enrichr library lncHUB lncRNA Co-Expression
Set type: genes whose expression correlates most with the named gene across public RNA-seq samples
Resource: https://amp.pharm.mssm.edu/lnchub/

Genes (100):
ABCA13 ABCC1 ABCC5 ACAD8 ACAP2 ACTL6A ADAM23 ADH7 AKR1C1 ALDH3A1 ATP11B ATP1B3 BICD2 C12orf56 C21orf91 CCDC190 CD9 CEP76 CILK1 CPOX CYP2U1 CYP4F11 DHX36 DIP2B DLK2
DVL3 EIF2B5 EIF4G1 ENOX2 FANCE FGFBP2 GBP6 GCLC GCLM GLI2 GLTP GRK7 GSTA4 HR IGSF3 KCTD15 KREMEN1 LRP12 LRRC4 LSG1 MAFG MAPK6 MARK1 METAP1 MGAT4D
MYCL NCAPD3 NECTIN1 NFE2L2 OR2B3 OR6C65 OR6C70 OTOP3 OTX1 P2RY1 PARD6G PCYT1A PERP PGD PKP1 PRAMEF18 PRDM13 PSMD2 PTDSS1 RAET1L RNF168 SACK1B SENP2 SGK1 SLC2A1
SLC35G1 SLC7A11 SLC7A5 SOX2 SOX21 SPAST SPRTN SRXN1 STEAP1B TBCCD1 TET3 TMEM117 TMPRSS11F TMTC3 TP63 TRIM16L TRIM51 TRIM51G TTLL12 USH1G XXYLT1 YEATS2 ZIM3 ZNF280C ZNF639

Gene set: LINC01994
